Gene list: PMC3610249-1471-2164-14-184-S4.xls-miR-331-3p targets-NR2E3 NR2E3
Species: Homo sapiens
Database: Enrichr library Rummagene transcription factors
Study: PMC3610249
Set type: gene sets mined from supplementary tables of open-access papers
Resource: https://rummagene.com/

Genes (1683):
A4GALT, AAK1, AAR2, ABCC1, ABCC4, ABCC5, ABCD1, ABCD4, ABCF2, ABCF2-H2BK1, ABCG4, ABCG8, ABHD2, ABL2, ABLIM2, ABO, ABR, ABTB1, ABTB2, ACACA, ACADS, ACE2, ACIN1, ACSS1, ACSS2,
ACTR1A, ACVR1B, ACVR2B, ADAM19, ADAMTS14, ADAMTS16, ADAMTS17, ADAMTS18, ADAMTS8, ADARB2, ADCY1, ADCY9, ADGB, ADGRB1, ADGRG5, ADGRL3, ADIG, ADM, ADM2, ADORA1, ADORA2A, ADPRH, ADRA2C, ADRB1, AFAP1,
AFF4, AGAP2, AGFG2, AGPAT4, AGRN, AHCYL2, AHNAK, AHRR, AJAP1, AKAP13, AKAP5, AKAP8, AKNA, AKT1S1, AKT2, ALDH1B1, ALG12, ALOX12, ALOX15B, ALPG, ALPI, ALPP, ALX4, AMER3, AMOTL1,
AMPD3, AMZ1, ANGEL1, ANK1, ANKRD11, ANKRD23, ANKRD52, ANKRD54, ANKS1A, ANO1, ANTXR1, AP1G2, AP1M1, AP2A1, AP2A2, AP2B1, AP4S1, APBA1, APLP2, APMAP, APRT, AQP2, AQP3, ARAP2, ARC,
ARF3, ARF5, ARFGAP2, ARHGAP1, ARHGAP27, ARHGAP35, ARHGAP6, ARHGEF15, ARHGEF16, ARHGEF17, ARID5A, ARL16, ARL4C, ARMC5, ARMC7, ARNT2, ARPP21, ARRB1, ARRDC2, ARVCF, AS3MT, ASB1, ASIC1, ASXL1, ATAD3A,
ATAD3B, ATAD3C, ATCAY, ATG2B, ATOH8, ATOSB, ATP11A, ATP2B3, ATP2B4, ATP5F1D, ATP6V0A1, ATP6V0E2, ATP7B, ATP9A, ATRN, ATXN2L, ATXN7L3, AVPR2, AXIN1, B3GALT4, B3GALT6, B3GAT1, B3GNT8, B4GALT1, B4GALT2,
B4GALT5, BAG1, BAHD1, BAIAP2L2, BCAR1, BCKDHA, BCL11B, BCL2, BCL2L1, BCL2L11, BCL2L2, BCL7A, BCL7C, BDH1, BICDL1, BICDL2, BIN3, BLTP3A, BMF, BMP8A, BMP8B, BMPR1B, BNC2, BORCS6, BPI,
BRME1, BRSK2, BSPRY, BTBD9, C1QTNF12, C1QTNF4, CABIN1, CABLES1, CACFD1, CACNA1C, CACNA1D, CACNA1E, CACNA1I, CACNB1, CACNG3, CADM3, CADM4, CALHM1, CALHM2, CALM3, CALML3, CALN1, CAMKK2, CAMKV, CAPN5,
CASC3, CASKIN1, CASZ1, CAT, CAV3, CAVIN1, CBFA2T3, CBX2, CBX6, CBX7, CCDC137, CCDC149, CCDC43, CCDC6, CCDC69, CCDC88C, CCDC97, CCL17, CCL2, CCN4, CCND2, CCNJL, CCNL2, CCR3, CCR7,
CD101, CD151, CD226, CD244, CD247, CD276, CD320, CD34, CD4, CD55, CD59, CD6, CD82, CD84, CD99L2, CDC42BPA, CDC50B, CDCA5, CDK16, CDK5R2, CDKN2A, CDKN2B, CDON, CDR2L, CDRT4,
CEACAM1, CEACAM5, CEACAM6, CEACAM7, CEL, CELF6, CENPA, CEP170B, CEP57, CERS3, CFAP57, CGNL1, CHD5, CHKA, CHMP1A, CHMP6, CHRNA2, CHRNA4, CHST10, CHST14, CHST15, CHST3, CHST8, CHTF8, CIB1,
CILP2, CLBA1, CLCC1, CLCN4, CLCN5, CLDN11, CLDN2, CLEC16A, CLIP3, CLN8, CLSTN1, CLSTN2, CLU, CMTR1, CNIH2, CNN2, CNNM1, CNOT10, CNP, CNR1, COG3, COL14A1, COL23A1, COL26A1, COL6A2,
COLGALT1, COQ4, COQ8B, CORO2B, CORO7, COXFA4L2, CPLX2, CPSF4, CPTP, CR1, CR1L, CRAT, CREB3L3, CRHR1, CRIM1, CRISPLD2, CRTAP, CRY2, CSAD, CSF1R, CSNK1G2, CSRNP1, CST9, CST9L, CST9LP1,
CTDSP1, CTDSPL, CTF1, CTSD, CUBN, CXCL9, CXCR5, CYB561, CYGB, CYLD, CYP11A1, CYP26B1, CYTH4, DAB2, DAGLA, DAPK1, DAPK2, DBN1, DCAF1, DCAF10, DCAF4, DCAF4L1, DCAF4L2, DCAF7, DCTPP1,
DDAH1, DDAH2, DDX11, DDX11L8, DDX12P, DDX23, DDX49, DDX54, DEF6, DENND3, DERPC, DES, DESI1, DGAT1, DGCR2, DGKD, DGKQ, DGKZ, DHCR24, DHX33, DISC1, DKK2, DLGAP3, DLGAP4, DLST,
DLX3, DMGDH, DMWD, DNAAF9, DNAJB1, DNAJB12, DNAJC14, DNAJC16, DNAL4, DNASE1L1, DNASE1L2, DNMT3B, DOK1, DOK2, DOK7, DPF2, DPP9, DRC4, DRG1, DSC3, DSTYK, DTD1, DTX1, DUS2, DUS3L,
DUSP18, DUSP8, DUSP9, DYDC2, DYNC1LI2, E2F1, EARS2, ECE1, ECE2, ECH1, EDA, EDA2R, EDAR, EDC4, EDEM1, EFCAB12, EFCAB14, EFEMP2, EFHC1, EFNA3, EFNA4, EFNB2, EGR3, EHD1, EHD4,
EHMT1, EIF2S1, EIF5A2, ELAVL1, ELAVL3, ELFN2, ELMOD3, ELOB, ELOF1, ELOVL2, ELOVL7, EMC1, EMC10, EN2, ENSA, EPB41L5, EPHA10, EPHB3, EPHB4, EPN3, ERBB2, ERBB4, ERF, ERMAP, ERMP1,
ERN1, ERP29, ESR1, ESRP2, ESS2, EVC, EVI5, EXD2, EZH1, F11, FADS2, FAM124B, FAM131A, FAM131B, FAM151A, FAM163A, FAM167A, FAM20B, FAM219A, FAM3D, FAM43B, FAM78A, FAM89B, FANCA, FANCF,
FARP2, FAXC, FBLIM1, FBLN7, FBRS, FBXL12, FBXL16, FBXL18, FBXL19, FBXO40, FBXO41, FBXO9, FBXW11, FBXW2, FBXW9, FCGR3A, FCGR3B, FCRL3, FCRL5, FCRLA, FECH, FERMT1, FGD3, FGD6, FGF11,
FGF17, FGF19, FGF23, FGFR1, FHIP2B, FIZ1, FKBP5, FLNC, FLYWCH1, FMNL3, FMOD, FNDC4, FNDC5, FOSL2, FOXO1, FOXO3, FOXP4, FRS2, FSCN1, FSHB, FSTL1, FTSJ1, FURIN, FUT4, FXR2,
FXYD6, FXYD6P3, FZD4, FZD5, GABBR2, GABRA4, GABRB2, GALNT10, GALNT13, GALNT2, GAPDHS, GARRE1, GAS2L2, GATA4, GATAD2A, GC, GCK, GCM2, GDE1, GFER, GFOD1, GFRA1, GGA1, GGT6, GIGYF1,
GIMAP8, GIT1, GJA5, GJB3, GJC2, GJD3, GLB1L2, GLI3, GLIS2, GMEB2, GNAO1, GNB2, GNB3, GNB5, GNG7, GOLGA2, GOLGA3, GOLGA7B, GON4L, GOSR2, GP9, GPATCH8, GPC1, GPD1, GPR158,
GPR20, GPR26, GPR68, GPR83, GPRASP1, GRAMD1A, GRAMD2A, GRAMD4, GRIA1, GRIK3, GRIK5, GRK2, GRK3, GRK5, GSG1L, GSK3A, GTF2I, GTF3C4, GUCA1B, GZMM, H2AJ, H6PD, HABP2, HADHA, HAP1,
HAPLN4, HAUS3, HBS1L, HCK, HDAC11, HDAC4, HECTD4, HEPACAM, HES2, HES6, HES7, HEXA, HEYL, HGS, HGSNAT, HIC2, HID1, HIF1AN, HIP1, HIP1R, HOOK1, HOXA3, HOXB3, HPCA, HPS1,
HRH1, HRH3, HS1BP3, HS6ST2, HS6ST3, HSH2D, HSPA12A, HSPB7, HTRA3, HTT, HUNK, HYCC1, ICA1L, ICE2, ICMT, ID1, IFI27, IFI27L1, IFI27L2, IFNLR1, IFT57, IGF1, IGF2BP1, IGF2BP2, IGLL1,
IGLL5, IGSF9B, IKBIP, IKBKB, IKZF4, IL13RA1, IL1R1, IL20RA, IL6R, ILF3, IMPDH1, INF2, ING4, INHBA, INHBB, INMT, INO80, INO80E, INPPL1, INSL3, INTS9, IQCE, IQCH, IRAG1, IRF8,
IRF9, ISM1, ITFG2, ITGA3, ITGAX, ITPKA, ITPKB, ITPRIP, IVD, IYD, JMJD6, JPH2, JRK, JSRP1, KANK1, KANSL3, KAT2A, KAT5, KATNIP, KBTBD11, KCMF1, KCNAB1, KCNC4, KCNE1, KCNE4,
KCNE5, KCNJ12, KCNJ18, KCNJ5, KCNK13, KCNK5, KCNMA1, KCNQ1, KCNS1, KCTD11, KCTD15, KCTD2, KCTD20, KCTD21, KDELR1, KDM2A, KDM4A, KDM4B, KDM6B, KHNYN, KIAA0408, KIAA0513, KIAA0930, KIF16B, KIF1B,
KIF26A, KIF5C, KIF6, KIT, KLF13, KLF15, KLHL21, KLHL25, KLHL26, KLHL42, KLK4, KLKB1, KLRC4-KLRK1, KLRK1, KMT5C, KNCN, KPNA6, KREMEN1, KRT79, KRT83, KRTAP17-1, KRTAP8-1, KSR2, L1CAM, LAD1,
LAMC1, LAMC2, LAMC3, LAMTOR1, LARGE1, LARP1, LARS2, LASP1, LCP1, LDB3, LDLRAP1, LETM1, LGI3, LHFPL4, LIF, LIMCH1, LIMD2, LIMK1, LINC02210-CRHR1, LINGO1, LMF1, LMF2, LMOD1, LMTK2, LMX1B,
LONRF2, LPCAT1, LRATD2, LRCH1, LRP4, LRRC15, LRRC3, LRRC32, LRRC4B, LRRC75A, LRRC8A, LSM14B, LSM4, LSMEM2, LSP1, LTBP4, LYL1, LYNX1, LYNX1-SLURP2, LYPD3, LYPLA2, LZTR1, LZTS1, LZTS2, MAFG,
MAML3, MAP2K7, MAP3K10, MAP3K12, MAP3K14, MAP3K3, MAP4K2, MAP6, MAPK11, MAPK1IP1L, MAPK8IP3, MAPKAPK2, MAPRE3, MARK4, MAST4, MAT1A, MAU2, MAZ, MBD3, MBD6, MC1R, MCAT, MDGA1, MED20, MED22,
MED29, MED9, MEF2D, MEIS1, METTL8, MEX3A, MEX3D, MFN2, MFNG, MGAT3, MGLL, MICAL3, MIDEAS, MIEF2, MIMS2, MINK1, MITF, MKNK2, MLC1, MLLT1, MLLT6, MLPH, MLXIP, MLYCD, MMD2,
MMP11, MMP14, MMP15, MMP19, MMP25, MNT, MNX1, MOBP, MPHOSPH6, MPP2, MRAS, MREG, MRGPRF, MRPL11, MRPL49, MRPS2, MRRF, MS4A15, MSI1, MSL1, MTF1, MTHFR, MTSS2, MTURN, MTUS2,
MUC20, MUC6, MUL1, MVB12B, MVK, MXD4, MXRA7, MXRA8, MYBBP1A, MYBL2, MYCL, MYCLP1, MYDGF, MYO1D, MYRF, MYRIP, N4BP3, NACC1, NAV1, NAV2, NBEA, NBEAL2, NCALD, NCAN, NCDN,
NCLN, NCS1, NDRG1, NDST1, NECTIN1, NEU3, NEURL1, NEUROD2, NFATC1, NFIC, NFIX, NGEF, NIBAN2, NIPAL3, NKX2-3, NKX3-2, NLE1, NLN, NLRC5, NMNAT2, NMT1, NMUR1, NOL12, NOL6, NOS1AP,
NOTCH1, NOTCH3, NPTX1, NPTXR, NR2C2, NRIP3, NSD2, NSFL1C, NSL1, NSMF, NT5DC3, NT5M, NTNG2, NTRK1, NTSR1, NUAK1, NUCB1, NUDCD3, NUDT18, NUMA1, NUP188, NYX, OAS3, OAZ2, OBI1,
OCEL1, OLFML2A, OLIG2, ONECUT2, OPA3, OPN5, ORAI2, ORMDL3, OSBPL2, OSR2, OTOF, OTUD4, OVOL1, P2RY13, P3H1, PABPN1, PACS1, PACS2, PACSIN1, PADI2, PAGR1, PALD1, PALM, PAQR4, PAQR7,
PARD6G, PASD1, PATL1, PAX8, PBRM1, PC, PCBP4, PCDH1, PCDH12, PCDHGA1, PCDHGA10, PCDHGA11, PCDHGA9, PCDHGB5, PCDHGB6, PCDHGB7, PCDHGC3, PCDHGC5, PCIF1, PCSK4, PDCD1, PDCD11, PDE1B, PDE1C, PDE2A,
PDE3B, PDE4A, PDE6C, PDE6D, PDE6G, PDGFRB, PDK2, PDLIM2, PDLIM4, PDXK, PEAR1, PELI2, PELI3, PER1, PEX10, PFKFB2, PFKFB4, PFKL, PGAP3, PGLYRP4, PGPEP1, PGR, PGRMC2, PHAF1, PHC2,
PHC3, PHETA2, PHF19, PHF2, PHF21A, PHF8, PHLPP1, PHLPP2, PHYHIP, PI4K2A, PIANP, PIGL, PIGO, PIGR, PIGS, PIGV, PIGZ, PIK3CD, PIK3R2, PIK3R3, PIM1, PIM3, PITHD1, PITPNA, PITPNM2,
PLA2G15, PLA2G2F, PLA2G3, PLB1, PLCE1, PLD2, PLEC, PLEK, PLEKHJ1, PLIN4, PLK3, PLPP7, PLXDC1, PLXNA1, PLXNA3, PLXND1, PMEPA1, PMF1, PMF1-BGLAP, PMP2, PNMA8A, PODXL, POFUT2, POGZ, POLDIP2,
POLL, POLR2J, POLR2J2, POLR2J3, POLR3K, POU2F2, POU3F1, PPARA, PPCDC, PPIL2, PPM1F, PPM1H, PPM1L, PPME1, PPP1R12B, PPP1R16B, PPP2R1B, PPP2R2C, PPP2R5B, PPP2R5D, PPP3R2, PPP6R1, PPTC7, PRDM15, PRDM2,
PRDM8, PRELID3A, PRELP, PRKAA2, PRKAB2, PRKAG1, PRKCB, PRKCE, PRKN, PRKRIP1, PRMT1, PRMT5, PRR5, PRRC2B, PRUNE1, PSAPL1, PSD2, PSD4, PSG1, PSG3, PSG4, PSG6, PSG7, PSG8, PSG9,
PSKH1, PSMD2, PSME3, PTGER3, PTGES, PTGFR, PTGIR, PTGIS, PTK2B, PTK6, PTP4A1, PTPA, PTPDC1, PTPN3, PTPN7, PTPRN2, PTPRU, PXDC1, PYCR3, PYGB, R3HCC1L, RAB11FIP1, RAB11FIP3, RAB11FIP5, RAB15,
RAB1B, RAB1C, RAB31, RAB37, RAB3A, RAB3C, RAB3IP, RAB5B, RAB7A, RABIF, RAC3, RACGAP1, RAF1, RAI1, RALA, RALGPS1, RANBP10, RANBP3, RANGAP1, RAPGEF1, RAPGEF2, RARA, RASA3, RASAL1, RASL12,
RBBP9, RBFOX2, RBM15B, RBM33, RBSN, RCOR2, RCSD1, RECQL5, REM2, RETREG3, REXO1, RFT1, RFX1, RGMA, RGS11, RGS12, RGS3, RGS9, RGS9BP, RHBDL1, RHBDL3, RHCG, RHOC, RHOF, RHOG,
RIBC1, RIC3, RIC8B, RILP, RIMKLA, RING1, RIPK1, RIPOR3, RITA1, RND1, RND2, RNF122, RNF141, RNF169, RNF181, RNF207, RNF215, RNF216, RNF26, RNF44, RNFT2, RNPEPL1, ROR1, RORC, RPA2,
RPE, RPEL1, RPL13, RPL13A, RPN1, RPS23, RPS6KA3, RPS6KB1, RPS6KC1, RPS6KL1, RPTN, RPUSD1, RSAD1, RSL1D1, RSPO1, RSPO4, RSU1, RTEL1, RTF2, RTN2, RTP1, RUFY1, RUNX1, RXRA, S100A3,
S100A7, S100A7A, S100A7P3, S1PR2, S1PR3, SAMD12, SAMD14, SAP30BP, SCARF2, SCD, SCML2, SCN11A, SCN4A, SCN4B, SCPEP1, SCRT1, SCUBE1, SCUBE3, SDC4, SEC14L2, SEC61A1, SECTM1, SELENOI, SEMA3E, SEMA4B,
SEMA4G, SEMA5A, SEMA6A, SEMA6C, SEMA7A, SERBP1, SERINC2, SETD7, SFRP1, SFRP5, SFTPC, SFXN3, SFXN5, SGPL1, SGSH, SGSM2, SGTA, SGTB, SH2B3, SH2D4A, SH3GL2, SH3PXD2A, SH3PXD2B, SH3RF3, SHANK3,
SHE, SIDT2, SIRPA, SIRT6, SIX2, SIX5, SKA1, SKA3, SLAMF9, SLC10A2, SLC10A7, SLC11A1, SLC12A7, SLC12A9, SLC13A3, SLC16A3, SLC17A4, SLC1A2, SLC1A5, SLC22A12, SLC22A3, SLC22A6, SLC22A7, SLC23A2, SLC25A1,
SLC25A10, SLC25A18, SLC25A25, SLC25A28, SLC25A42, SLC25A45, SLC27A1, SLC29A1, SLC29A4, SLC2A10, SLC2A5, SLC2A8, SLC30A2, SLC30A3, SLC34A2, SLC36A1, SLC37A2, SLC38A12, SLC43A2, SLC44A2, SLC46A1, SLC4A4, SLC5A11, SLC66A1, SLC66A2,
SLC6A17, SLC6A3, SLC6A6, SLC6A8, SLC6A9, SLC7A1, SLC8A1, SLC8A2, SLC8A3, SLC9A2, SLC9A8, SLCO2B1, SLF2, SLFN11, SLFN13, SLURP1, SLX4, SMAD2, SMCR8, SMG6, SMIM8, SMOC1, SMTNL1, SMURF1, SMYD5,
SNAP47, SNPH, SNRPD3, SNTB2, SNX1, SNX11, SNX21, SNX22, SNX33, SNX9, SOCS1, SORBS3, SORCS2, SOX11, SOX4, SOX8, SPACDR, SPATA33, SPDYE4, SPN, SPNS2, SPOCK2, SPON2, SPOP, SPOUT1,
SPRN, SPRY4, SPRYD3, SPTB, SPTLC2, SRC, SRCIN1, SREBF2, SRF, SRGAP2, SRGAP3, SRL, SRRM2, SRRM4, SRSF6, SS18L1, SSH2, SSR1, SSR3, SSTR1, ST3GAL2, ST3GAL3, ST6GALNAC5, ST7L, ST8SIA2,
ST8SIA3, ST8SIA5, STAC2, STAT2, STAT5A, STIM1, STK24, STK35, STK36, STK38L, STMN3, STUB1, STUM, STX18, STX6, STXBP1, SUFU, SV2A, SVOP, SYN2, SYN3, SYNGAP1, SYNGR1, SYPL2, SYT11,
SYT12, SYT7, SZRD1, TAB1, TAF5L, TAFA5, TAMALIN, TANC2, TANGO2, TAP2, TBC1D10B, TBC1D13, TBC1D14, TBC1D21, TBC1D22A, TBC1D2B, TBCD, TBKBP1, TBX1, TBX18, TCEANC2, TCF7, TEAD3, TEF, TFEB,
TGFBR1, TGIF2, TGM2, THAP11, THNSL2, THRAP3, TICRR, TIFAB, TJP2, TK2, TLE2, TLN2, TLX3, TM2D2, TM7SF3, TMCC3, TMEM101, TMEM102, TMEM106A, TMEM121B, TMEM129, TMEM139, TMEM151A, TMEM154, TMEM181,
TMEM184B, TMEM208, TMEM229B, TMEM237, TMEM242, TMEM245, TMEM248, TMEM25, TMEM266, TMEM40, TMEM43, TMEM63C, TMIE, TMPRSS13, TMPRSS3, TMTC1, TNF, TNFAIP1, TNFAIP2, TNFRSF13C, TNFRSF18, TNFSF15, TNN, TNPO1, TNRC6A,
TNS1, TNS4, TOM1L2, TOR1A, TOR3A, TP53I11, TPPP, TPRN, TRABD, TRADD, TRAK2, TRAM2, TRANK1, TRAP1, TREML4, TRIM14, TRIM46, TRIM62, TRIM65, TRIM7, TRIM9, TRMT2A, TRMT9B, TRPM2, TRPV6,
TSC1, TSPAN18, TSPEAR, TSPO, TSPOAP1, TTC23, TTC7A, TTC9, TTC9B, TTLL12, TTLL3, TTYH2, TULP4, TXLNA, TXN2, U2SURP, UAP1L1, UBE2G2, UBE2I, UBE2J2, UBE2L6, UBE2Z, UBFD1, UBL4A, UCK1,
UCP3, UGGT1, UNC119B, UNC13A, UNC13D, UNC5A, USF1, USH1G, USP2, USP46, VASH1, VAV1, VAV2, VCP, VCPKMT, VDR, VEGFA, VGLL4, VIPR1, VPS13C, VPS26C, VPS36, VPS37C, VPS37D, VSIR,
VTCN1, VWA1, WASF2, WDFY3, WDR33, WDR45B, WDR7, WDR83, WNT11, WNT4, WNT7B, WSCD2, WTIP, WWP2, XKR4, XPO4, XPO7, XRRA1, XYLT1, YJU2, YKT6, YOD1, YPEL1, YPEL4, YWHAG,
YY1AP1, ZBP1, ZBTB12, ZBTB34, ZBTB37, ZBTB39, ZBTB4, ZBTB40, ZBTB46, ZBTB47, ZBTB5, ZBTB7A, ZBTB7B, ZBTB7C, ZC3H7B, ZCCHC24, ZDHHC14, ZDHHC18, ZDHHC23, ZDHHC3, ZFAND3, ZFR2, ZFYVE1, ZFYVE27, ZFYVE28,
ZHX3, ZIC1, ZMIZ2, ZMYND12, ZMYND8, ZNF106, ZNF185, ZNF213, ZNF266, ZNF275, ZNF280B, ZNF319, ZNF341, ZNF414, ZNF436, ZNF512B, ZNF518B, ZNF557, ZNF558, ZNF561, ZNF562, ZNF605, ZNF618, ZNF629, ZNF641,
ZNF697, ZNF710, ZNF740, ZNF76, ZNF777, ZNF787, ZSCAN2, ZSCAN22
